# THAP8 (THAP domain containing 8)

Organism: Homo sapiens
Source: ChEA3 tissue library, fibroblast
Content: genes co-expressed with the factor in samples of this tissue

Co-expressed genes (300):
HSPB8, RTL8C, CAVIN3, YIF1A, ATP6V1F, AVPI1, SHARPIN, CARD16, GLMP, CTSA, MPG, TMEM147, PEPD, YIPF3, GPX4, COPE, OST4, S100A6, PSMB1, AKR7A2, LAMTOR1, PRDX5, NDUFB10, RNASEK, SLC67A1,
RRAGA, MPV17, LMAN2, S100A13, DGCR6L, NDUFA13, GUK1, RABAC1, YIF1B, EMP3, DNPH1, HEXA, TSPO, IGFBP6, TMEM150A, CST3, SHISA5, CLTA, FCGRT, NPC2, SH3BGRL3, NDUFS8, S100A10, HIGD2A, TBCB,
SPNS1, GRN, MYDGF, MIF, NICOL1, EDEM2, OVCA2, APRT, GSTO1, GSTP1, FLYWCH2, TMEM120A, RAB34, LDOC1, NDUFB7, FHL3, CHMP6, ARL2, VPS28, HEXB, HOXB6, NCBP2AS2, DCTN3, ATRAID, TMEM219,
TEX264, BAD, SLC25A1, DHRS4, NDUFB8, SNRPD2, TBCC, ETHE1, RNASET2, CCDC51, TMEM256-PLSCR3, CYSTM1, SCAND1, NAPRT, S100A11, NME3, COMT, FAM174C, VKORC1, PFN1, WDR83OS, FAM32A, JOSD2, COMMD7, CLMB,
PSENEN, PPIB, MRPL34, DNAJC4, PRAF2, DDOST, ATP6V0B, SPR, UQCRQ, METTL26, LGALS3, MAF1, SMIM29, DAD1, GALNS, ATP6V0D1, GFUS, LLNLR-285B5.1, PSMD4, SIGIRR, NDUFAB1, LAMTOR2, PIGT, EMC6, RTL8A,
JTB, CH507-9B2.3, PLEKHF1, TMSB4X, DOLK, TMEM9B, ATP6AP1, STX10, MIEN1, S100A16, LSM10, SLC61A1, TFG, NOP10, MRPL55, TMEM205, NME4, PARK7, CPNE1, DDAH2, AGTRAP, PSMB10, NDUFA8, ORAI3, TPST1,
CD9, DAP, UQCRC1, VMA22, PRDX4, TM7SF2, BCKDK, KRTCAP2, CNPY2, NDUFS5, PPP1R14A, NUDT14, CIAO2B, BBLN, BLVRB, CLU, TMEM179B, TALDO1, GAMT, SLC35B2, S100A3, CSDC2, PDLIM2, MRPL43, PSMB3,
TRAPPC5, ARRDC1, CCDC74A, FEZ1, ROMO1, ELOVL1, COX14, MRPS24, NT5C, AGPAT2, ARPC2, TRPT1, TMEM160, CUEDC2, SERINC2, FUCA2, SCAMP3, POLR2E, BACC1, SHISA4, GLB1, ZFYVE21, DEDD2, LAMTOR5, FUCA1,
ARF5, RHBDD2, CYC1, PDLIM4, MAEA, COX6B1, SNX17, RHOC, HSPBP1, MRPL36, PMVK, ATP5ME, ARPC1B, TRADD, ELOF1, CD63, LAPTM4A, UBL5, SLC17A5, NDUFAF8, PRSS23, B4GALT7, TP53I3, SCPEP1, CARD19,
APOBEC3C, LAMTOR4, GLRX2, PGLS, UQCR11, POLR2G, PSMD13, MRPS34, SUMF1, UBTD1, SELENOM, TCN2, SLC35A4, BSCL2, QDPR, ISCU, ECM1, PRELID1, FPGS, MLF2, CLIC1, SRP14, MLST8, COPS7A, RPS19BP1,
WDR45, MRPL28, ELOB, CREB3, PDK2, TRAPPC1, SSNA1, SEPHS2, CCDC124, ZNF524, CSNK2B, ANXA4, MAP1LC3A, FDX2, UROD, CCDC28B, FTH1P23, GPX1, INPP5K, GPAA1, IFNGR2, WDR18, NME2, COX4I1, AC004556.1,
RPS15, FAHD1, UBE2J2, UBE2L6, ZFPL1, NDUFA11, TAX1BP3, ST6GALNAC5, MTFR1L, FBXL15, CHID1, BORCS6, PNKD, G6PC3, ZNF581, TPP1, DCPS, CD59, PORCN, GHITM, TMSB10, MICOS13, LDAF1, ATP5F1D, PEF1
